GLIAL CELL PROJECTION
Homo sapiens, Enrichr library COMPARTMENTS Curated 2025

Set type: proteins located in a subcellular compartment
Resource: https://compartments.jensenlab.org/Search

Genes (20):
ABCA7, ADGRG1, ATP1B2, CLCN2, CNTF, FMR1, FYN, GRM2, GRM3, HEPACAM, ITGB1, KCNJ10, KCNK2, MAPT, PINK1, SIRT2, SLC1A1, SLC1A2, SLC2A13, SLC4A8
